Organism: Homo sapiens
Source: Harmonizome dataset TISSUES Text-mining Tissue Protein Expression Evidence Scores
Set type: tissue
Association: protein-tissue associations from automated text-mining of biomedical literature
Measurement: association by text-mining

Genes (191):
SFRP1, SFRP2, KRAS, FN3K, MUC2, DEFB105B, MLH1, NRAS, SAPCD2, ODC1, SFRP5, TP53, PCNA, HGFAC, BIRC7, HRAS, MUC1, HIC1, RASSF1, RNASET2, CCT8, PSD, WIF1, GINS4, HS3ST2,
SH3GLB1, PTGS2, CDH22, MRPL13, MGMT, CEACAM7, GAST, ADHFE1, ZNF346, MSH2, TUSC3, CERS5, CCND1, FMNL2, SPINT1, RUNX3, MUC5B, NUP88, IL10RB, CTSB, SPINT2, IGF2, IGHA1, MUC6, RASSF2,
MACC1, FAF1, APC, CDKN2A, MKI67, PPIC, CXCL14, BMI1, SPARCL1, NONO, MIB1, TRIM28, RASSF5, S100A4, PLSCR1, CDK20, CSE1L, FKBP10, CDH1, S100A6, FRZB, MMP15, TMEFF2, RBBP4, APOLD1,
ZBTB7B, FUT8, MIR19A, PRPS2, COL7A1, GATA5, ZNF217, HGF, ST3GAL3, TWIST1, EXO1, SH3GL2, LCA10, PPY, RNF34, WASF3, CLDN4, ESR1, ADORA2B, PYY, CCNH, H3-7, H3-3B, H3-3A, LAMB3,
CACNA1G, EGFR, DEK, ESR2, CHFR, CASD1, EVL, NPM1, S100A11, TNNT1, MMP9, IL10RA, CA2, CYP27B1, HIF1A, BIRC5, WNT5A, MTHFR, CA9, MMP19, STK11, TEK, CRABP1, CD3E, CNOT8,
CA10, MIR31, FH, NEUROG1, CASP3, DUT, PGM3, TERT, IGF1R, SATB2, BAX, MAGEA4, GSTA3, CDKN1A, SATB1, SNRPN, BCL2L1, P4HTM, SSTR4, HAT1, TNFRSF1B, FPGS, TNC, EXTL3, CEACAM5,
CA1, NME1, B4GALT6, PCDH11Y, HSPB8, CDC42, CD46, CD207, CLDN7, PCDH11X, SAT1, S100P, RECK, HSPB1, DCC, DKK3, CD44, TAPBP, IFITM1, NAT2, PYGB, CDK7, PYGL, SEM1, PYGM,
MVP, LGALS3BP, TERF1, GGH, BCL2, NDN, MSH6, CD163, TNFRSF1A, ROBO1, DACH1, TBXAS1, MAGEA1, MUC3A, CTSL, PRDX2

Gene set: colorectal mucosa
